Organism: Homo sapiens
Source: Harmonizome dataset TargetScan Predicted Conserved microRNA Targets
Set type: microRNA
Association: target gene-microRNA associations predicted using conserved miRNA seed sequences
Measurement: association by computational motif search

Genes (566):
PUM1, LDHA, HNRNPA1, RB1, LRP12, CYRIA, GPM6B, INO80D, PITPNB, NWD2, QRICH1, PTGFRN, ANKRD27, TLX1, RTN4R, CCDC85A, DCAF5, SFMBT2, MTA3, PUM2, MACO1, KIF26B, GPM6A, RBM27, CHRDL1,
ARHGAP32, GCLC, DHX38, HACD3, YES1, PCGF2, ACTR10, RBM5, CSRNP3, ZIC4, CNOT1, AUTS2, DUSP4, MINAR1, CXADR, HDAC5, MEX3D, ADAMTS10, GAD2, USP24, TNPO2, OAZ2, PABIR2, NRIP3, NOVA1,
GABARAPL2, PRDM16, HIVEP1, ATP9A, ANKRD34A, SLC15A5, KIF11, FOXO3, GPNMB, UBE2B, NCOA5, DIP2B, RBX1, YWHAH, ATP8B1, RSRC2, ZFPM2, NCAM1, PFN2, ADD1, TMEM183A, DYRK1A, SPCS2, DDX3X, TMEM35A,
HOXA5, CCDC71L, PHF3, EDN2, ARL1, BAZ2B, DENR, BAZ1B, UBE2D2, FAM193A, SIRPA, NCOA7, IKZF4, ATP1B1, RYBP, SGIP1, BCL2L11, KSR2, MAPRE3, MGST2, CNNM4, RRAS2, PFDN5, VSNL1, MFSD6,
RANBP2, JUND, TSC1, EHHADH, EPN2, ARFGEF3, CYP26B1, FBXL5, CCSER1, LRRTM3, DIPK2A, ARNT, SNCA, PRRC2B, JAM2, TRAPPC2, LCORL, PTPRK, FAT3, CALU, PSAP, SOCS7, CCDC50, RAP1A, YPEL2,
EVI5, CCNL2, GPHN, FAM168B, MON2, ADRB1, SRPK2, HECTD1, RNF103, B4GALT2, CHST11, BMPR2, SLC16A1, TMEM130, PLP1, GALNT7, PER2, DCLK1, RLIM, TENM1, SLC12A5, ELL2, EPS15, UBR3, NOTCH2,
KRAS, ACSL3, MYCL, SRL, NECTIN1, HNRNPD, TBC1D22B, SCLT1, ANTXR2, CPSF6, UBE3A, THSD7A, ZC3H6, KMT2A, TBL1X, BCL6, TSTD3P, TMED10, DNAJC27, NOL11, NR3C1, ATP6V1A, TTBK2, BCL2L2, JAK2,
SYT11, AP2B1, DACT1, GSK3B, TEAD3, GAS1, KCTD5, EDA, KDM2A, BICRA, HIPK2, HYCC1, RCHY1, SLC8A1, RTL9, PALM2AKAP2, TXLNG, MEF2D, TSC22D3, KLF15, KHDRBS2, YEATS2, CHIC1, WTAP, LHX6,
UBE2H, NR4A1, MPDZ, CCNQ, FAM53C, STAT5B, INTS6, ZNF652, ZNF706, LRRTM4, IPO5, SEL1L, LMTK2, JAG2, GDA, RC3H1, CPSF7, MEGF9, IREB2, HOXC13, MED14, HOXB9, MICAL3, TRIM9, PODXL,
TAF4B, HELZ, GUCY1B1, PDS5A, CCNL1, DKK2, PSD3, FOXF1, ZNF704, COL1A1, C1orf21, SRSF10, TENM4, RHBDL3, PLXNA2, TBC1D10A, KLC1, UCK2, ZFAND5, LHX1, ERG28, PCDH9, AGAP3, SORT1, FRMD4A,
CD24, SMARCE1, HSP90AB1, NAB1, ATP6V1C1, IPO7, PIK3C2B, ANKRD40, SAMD4B, EFNB1, NFAT5, ARHGEF12, ARX, SRGAP2, SLC6A6, TMEM164, DNAAF9, GPBP1, TBX2, ESRRG, DLG2, YWHAB, HS3ST1, TMEM132E, RNPS1,
SCN4B, MBTD1, GDF11, ADAM9, RNF139, PPHLN1, ARNT2, SLTM, CELF1, SYN2, ELMOD1, MEF2C, RBM15, CYB5B, CCNT2, JUNB, TULP4, USP15, TSC22D2, POU2F1, PDPN, RLF, B4GALT6, SPOCK1, IGF2BP2,
TAPT1, ZBTB8A, ALDH1A2, OTP, R3HDM4, CSNK1D, EREG, DLGAP4, DOCK3, PBX1, LCOR, CDYL2, TOMM20, PMEPA1, ROBO2, SSTR1, CD99L2, HIVEP2, CDK5R1, PIP4K2B, FOXG1, SYT1, MAGED1, SIN3A, TEAD1,
KCNIP4, PPP1R8, SLC16A2, TMEM108, TANC2, NF1, INHBB, SMARCA5, IVNS1ABP, MOSPD1, NPR3, FUT8, DNAJA2, KCMF1, EYA4, MAML1, SLC7A11, FAM219A, SLC71A2, RUNDC1, EPHA5, FERMT2, MAPRE1, EGR2, HNRNPA3,
SHISA9, AGFG1, DNAJB14, PPP2R2A, RNF220, SRSF1, ITPK1, ADGRL2, ATG2B, NYAP2, LRIG1, NAMPT, BPNT2, SPIN1, ACOT13, PPP3R1, PHC1, CDH2, CASK, NFE2L1, FRAS1, CTNNB1, YTHDC1, PGM2L1, AZIN1,
SCRN1, ZMYM3, ERBB3, MORF4L2, SYNGR3, OSBPL6, SLC4A11, PPP1R16B, SLC6A15, ZNF532, TSHZ3, NAV2, SEPTIN3, DTX3L, TAOK3, CLSTN3, TRA2B, ZRANB1, ARL5A, NXPE3, NDRG4, EIF4H, ZNF592, PAM, EBF3,
OPCML, ETV1, RAP1GAP, CHD3, MTUS2, ANK1, CADPS2, NREP, ELF2, MTMR12, NAA25, MAP7D3, CD2BP2, NDFIP1, RALGPS1, KPNA1, HDAC9, NTM, SAMD4A, SLC5A3, PPP3CB, ARID4A, MAPK1IP1L, PCDHAC2, PCDHA1,
PCDHA3, PCDHA8, PCDHA10, PCDHA11, PCDHA2, PCDHA12, PCDHA13, PCDHAC1, PCDHA7, PCDHA4, PCDHA5, PCDHA9, PCDHA6, REST, SORL1, LAPTM5, FGF12, ENC1, RORA, CHUK, SNTA1, NPNT, TOX, SBF1, PAPOLA,
EFNA2, CLASP2, SS18L1, KLF6, NANOS1, CYP19A1, RAB2A, RALBP1, NCOA1, ZSWIM6, IP6K1, MEF2A, FAM204A, EFNB2, ZMYM2, SETD7, PAPOLG, ERRFI1, ZFHX4, ZCCHC8, TENT4B, AAK1, ARB2A, CTNND2, PCDH17,
CACNA1C, DLGAP2, ZNF236, SRSF2, DGKE, CPEB2, SLC30A7, SNX27, DDX3Y, SETD1B, GABBR2, TMEM135, MAFG, FOXK2, ST8SIA4, MIER1, KPNA4, SLC12A4, POLD3, USP47, SEC23IP, WIZ, ZNF385B, PACSIN1, SMCHD1,
ZBTB38, FAM91A1, TARDBP, SOBP, RHBDD1, TGFBR3, PCDH11Y, LRRC8B, MGA, THRAP3, PDE7B, MED12L, CLTC, ZNF507, SSR1, FOXP2, WDR82, UBE2QL1, MARCKS, LPGAT1, RSBN1, SHANK2, CREB1, KLHL3, ANK3,
TSPAN14, HYCC2, NUFIP2, ULK2, ONECUT2, GATAD2B, ADAMTS5, PHF21A, SLITRK4, ELAVL2, PHC3, GFPT1, VPS53, SPRED1, SPRY3, ZFX, EBF1, SEMA6A, DDHD1, CUX1, SCAI, SLF2, LIN28A, DOK6, CNOT6L,
VTI1A, RAB6B, GNL3L, SPRY4, CLYBL, MCTS1, NFIB, SLC1A2, KLHL31, RIMKLA, VAPA, CDS2, C6orf89, RBM33, MXD4, SEPTIN11

Set: hsa-miR-4731-3p
Link: http://www.targetscan.org/cgi-bin/targetscan/vert_70/targetscan.cgi?mirg=hsa-miR-4731-3p
